GOBP_ENDOTHELIAL_CELL_FATE_COMMITMENT
Homo sapiens, MSigDB 2026.2.Hs, GO biological process

endothelial cell fate commitment

Exact source: GO:0060839

Members (8):
ACVR1 DLL1 NR2F2 NRP1 PDPN PROX1 RBPJ SPTBN4
